Craniosynostosis with Ectopia Lentis
Homo sapiens, Rat Genome Database disease ontology annotations

Identifier: DOID:9000218
Parent terms: is a craniosynostosis; is a Ectopia Lentis
Evidence codes: IAGP association of genotype and phenotype

Genes annotated directly (1):
- ADAMTSL4 (ADAMTS like 4): IAGP from ClinVar PMID:20564469; IAGP from ClinVar PMID:25741868
